Relations of Homo sapiens MS4A15 in curated interaction databases, through Pathway Commons

MS4A15 interacts with ABCC10 (BioGRID) [PMID 33961781]; ABCC4 (BioGRID) [PMID 33961781]; ABCD4 (BioGRID) [PMID 33961781]; ADCY3 (BioGRID) [PMID 33961781]; ADCY9 (BioGRID) [PMID 33961781]; AMFR (BioGRID) [PMID 33961781]; ANO5 (BioGRID) [PMID 33961781]; ATP13A2 (BioGRID) [PMID 33961781]; ATP2B4 (BioGRID) [PMID 33961781]; CYP51A1 (BioGRID) [PMID 33961781]; DNAJB4 (BioGRID) [PMID 33961781]; EDEM1 (BioGRID) [PMID 33961781]; FADS1 (BioGRID) [PMID 33961781]; FAM8A1 (BioGRID) [PMID 33961781]; FZD2 (BioGRID) [PMID 33961781]; GHDC (BioGRID) [PMID 33961781]; LCLAT1 (BioGRID) [PMID 33961781]; LRRC8C (BioGRID) [PMID 33961781]; MARCHF6 (BioGRID) [PMID 33961781]; PCNX3 (BioGRID) [PMID 33961781]; PIEZO1 (BioGRID) [PMID 33961781]; PIGO (BioGRID) [PMID 33961781]; POMT2 (BioGRID) [PMID 33961781]; RNFT1 (BioGRID) [PMID 33961781]; SLC12A2 (BioGRID) [PMID 33961781].
MS4A15 interacts with SLC12A4 (BioGRID) [PMID 33961781]; SLC12A6 (BioGRID) [PMID 33961781]; SLC12A7 (BioGRID) [PMID 33961781]; SLC12A9 (BioGRID) [PMID 33961781]; SLC29A1 (BioGRID) [PMID 33961781]; SLC4A2 (BioGRID) [PMID 33961781]; SNX14 (BioGRID) [PMID 33961781]; SREBF2 (BioGRID) [PMID 33961781]; ST7L (BioGRID) [PMID 33961781]; TMEM259 (BioGRID) [PMID 33961781]; TMEM63A (BioGRID) [PMID 33961781]; TMEM63B (BioGRID) [PMID 33961781]; ZMPSTE24 (BioGRID) [PMID 33961781].